Relations of Homo sapiens GPR108 in curated interaction databases, through Pathway Commons

GPR108 interacts with B3GAT3 (BioGRID) [PMID 33961781]; BRD2 (BioGRID) [PMID 31753913]; CD53 (IntAct/BioGRID) [PMID 32296183]; CLPTM1 (BioGRID) [PMID 33961781]; ELOVL5 (BioGRID) [PMID 34079125]; FAM209A (IntAct/BioGRID) [PMID 32296183]; GJA8 (IntAct/BioGRID) [PMID 32296183]; GLP1R (BioGRID) [PMID 26272612]; IPPK (IntAct/BioGRID) [PMID 28514442, 33961781]; KIR2DL3 (IntAct/BioGRID) [PMID 32296183]; LMNA (BioGRID) [PMID 24623722]; LRRC15 (BioGRID) [PMID 33961781]; LRSAM1 (BioGRID) [PMID 16169070]; MTERF3 (IntAct/BioGRID) [PMID 32296183]; MUC1 (IntAct/BioGRID) [PMID 32296183]; NEMP1 (IntAct/BioGRID) [PMID 32296183]; PCNA (IntAct) [PMID 26030842]; RAB2A (BioGRID) [PMID 34079125]; REEP5 (BioGRID) [PMID 33961781]; STARD3NL (BioGRID) [PMID 33961781]; TMEM17 (IntAct/BioGRID) [PMID 26638075]; TMEM216 (IntAct/BioGRID) [PMID 26638075]; TMEM243 (IntAct/BioGRID) [PMID 32296183]; VSIG8 (BioGRID) [PMID 33961781].